Organism: Caenorhabditis elegans
Source: WormEnrichr library Anatomic Associations WormBase 2018
Set type: genes associated with an anatomical structure

Genes (11):
- inx-13 (Innexin)
- dpy-31 (Zinc metalloproteinase dpy-31)
- inx-5 (Innexin-5)
- ptr-10 (SSD domain-containing protein)
- inx-12 (Innexin-12)
- wrt-6 (Warthog protein 6 N-product)
- ets-4 (Transcription factor ets-4)
- itx-1 (InTestinal NeureXin-like)
- lev-8 (AcetylCholine Receptor)
- inx-8 (Innexin-8)
- pnc-1 (nicotinamidase)

Gene list: ILsoL(WBbt:0004518)
